# COQ8A (coenzyme Q8A)

Organism: Homo sapiens
Source: KEA3, ARCHS4.coexp library
Content: genes co-expressed with the kinase across public RNA-seq samples

Co-expressed genes (300):
ABLIM2, ABRA, ACACB, ACADS, ACADVL, ACHE, ACO2, ACTA1, ACTN2, ACTN3, ADPRHL1, ADSS1, AGBL1, AGL, AK1, ALPK3, AMPD1, ANK1, ANKRD2, ANKRD23, ANKRD39, APOBEC2, ART1, ART3, ASB10,
ASB11, ASB12, ASB14, ASB15, ASB2, ASB5, ATP1B4, ATP2A1, ATP2A2, BIN1, BTBD1, CA3, CACNA1S, CACNA2D1, CACNG1, CACNG6, CALML6, CAND2, CAP2, CAPN3, CASQ1, CASQ2, CASTOR2, CAV3, CAVIN4,
CCDC69, CFL2, CHCHD10, CIMIP2B, CKM, CKMT2, CLCN1, CLIC5, CLTCL1, CMYA5, COQ10A, CORO6, COX6A2, COX7A1, CPT1B, CRAT, CSRP3, CTNNA3, CYB5R1, DCAF6, DDIT4L, DEPTOR, DES, DHRS7C, DNASE1L1,
DUSP13B, DUSP26, DUSP29, DUSP3, DVL1, DYRK1B, EEF1A2, EHBP1L1, ENO3, ESRRA, FABP3, FBP2, FBXO32, FBXO40, FHL1, FHL3, FILIP1, FITM1, FNDC5, FSD2, FXYD1, FYCO1, GAMT, GOT1, GOT2,
GPD1, GPD1L, GRIP2, GYS1, HHATL, HJV, HMCN2, HRC, HSPB2, HSPB6, HSPB7, HSPB8, IDH2, IDI2, IL17D, ITGA7, JPH1, JPH2, KBTBD12, KBTBD13, KCNJ11, KCNJ12, KIF13A, KIF1C, KLHL30,
KLHL31, KLHL34, KLHL38, KLHL40, KLHL41, LBX1, LDB3, LDHD, LMCD1, LMOD2, LRRC14B, LRRC2, LRRC20, LRRC30, LRRC39, MACROD1, MAMSTR, MAPK12, MAST2, MB, MEF2D, MFN2, MLIP, MSS51, MUSTN1,
MYADML2, MYBPC1, MYBPC2, MYF6, MYH1, MYH2, MYH7, MYH7B, MYL1, MYL11, MYL2, MYL3, MYLK2, MYLK4, MYO18A, MYO18B, MYOM1, MYOM2, MYOM3, MYOT, MYOZ1, MYOZ2, MYOZ3, MYPN, NDUFS1,
NEB, NEURL1, NEXN, NFE2L1, NFIX, NMRK2, NNT, NOS1, NRAP, NT5C1A, OBSCN, OGDH, OPTN, PACSIN3, PADI2, PDE4DIP, PDK2, PDLIM3, PEBP4, PERM1, PFKFB1, PFKM, PGAM2, PGM1, PGPEP1L,
PHKA1, PHKG1, PHYH, PINK1, PKIA, PLCD4, PLN, PLPP7, PPP1R1A, PPP1R27, PPP1R3A, PPP1R3B, PPP1R3C, PPP2R3A, PPP3CB, PRKAA2, PRKACA, PRKAG3, PROB1, PRSS42P, PTP4A3, PYGM, RAD23A, RAPSN, RASA4,
RASA4B, RBM24, RHOBTB1, RNF123, RPL3L, RPL7P3, RTN2, RYR1, S100A1, SCN1B, SCN4A, SEMA6C, SGCA, SGCD, SGCG, SH3BGR, SHISA4, SIX1, SLC25A12, SLC25A4, SLN, SMCO1, SMPX, SMTNL1, SMTNL2,
SMYD1, SNTA1, SORBS1, SPEG, SPTB, SRL, SRPK3, SSPN, STAC3, STBD1, STYXL2, SVIL, SYNM, SYNPO, SYNPO2, SYNPO2L, SYPL2, TACC2, TBX15, TCAP, TCEA3, TMEM38A, TMEM52, TMOD4, TNNC1,
TNNC2, TNNI1, TNNI2, TNNT1, TNNT3, TPM2, TRDN, TRIM54, TRIM63, TRIM7, TRIP10, TTN, TXLNB, UBR3, UCP3, UNC45B, USP13, VGLL2, XIRP1, XIRP2, YBX3, YIPF7, ZBTB47, ZNF106, ZYG11B
